# aging

Organism: Homo sapiens
Source: Harmonizome dataset GeneRIF Biological Term Annotations
Set type: biological term
Association: gene-biological term associations from literature-supported statements describing functions of genes
Measurement: association by literature curation

A developmental process that is a deterioration and loss of function over time. Aging includes loss of functions such as resistance to disease, homeostasis, and fertility, as well as wear and tear. Aging includes cellular senescence, but is more inclusive. May precede death (GO:0016265) and may succeed developmental maturation (GO:0021700). (Gene Ontology, GO_0007568)

Genes (344):
ADM, ETS1, ABCA7, ESR1, TLR4, TLR2, TST, NR1H3, PICALM, ISG15, HSD11B1, ATP2B2, FABP4, HTR1B, KL, ACHE, GLO1, HPRT1, CNR1, SSB, GRK2, MIR144, CXCL12, ESR2, COQ7,
PPARG, ENHO, LEMD3, ACE, GRK5, PIK3CA, TINF2, IGFBP2, IRF1, OTX2, NUDT1, SORT1, PDE5A, GRIN2A, IL27, NR3C2, SPARC, ELN, EZH2, CHRM2, STK11, IFNG, MIR23A, TRG, IL33R,
ADRB2, CLU, WRN, ADAM10, SRFBP1, FXN, AGT, H19, CCK, MMP1, AKR1B1, MDM2, G6PD, IGF1, JDP2, CRP, MME, AGER, SERPINH1, SOD1, MTOR, IL7R, HAS2, TNFRSF11B, DICER1,
APOA1, MIR30A, SERPINE1, MKRN1, AR, NPY, CP, DIO2, DLGAP1, GCG, CR1, HTR4, TRA, MFGE8, IL18, AKT1, CYBA, HTR1A, SIRT1, MORF4L1, TERT, PTHLH, USP14, BDKRB2, PPIA,
APP, PPM1D, GPRASP3, LMNB1, CHRNB2, LEP, MMP2, CSPG4, MEF2C, PIN1, GRK3, PPARA, SLC6A4, CST3, KIF2C, GRK6, BECN1, MMP9, POSTN, GRIN2B, BMI1, ERCC8, EGR1, IL1B, NPPB,
NCAM1, GRIN1, SNCA, ITGB1, ATR, GSN, SPTBN1, NR2C2, NCF1, IL2RA, PRKAA1, LRP1B, STAT3, PI3, CCR5, TLR1, IGFBP3, BLVRA, CRYAA, FOXO3, AMY1A, SP1, HSPA9, MAPT, OXTR,
HTRA2, ACTN3, RBP4, NAMPT, GLUD1, TP53, PPM1B, CCL5, OPRD1, CETP, CCR7, LRRTM3, VEGFA, ELK1, MMP7, NF1, HP, PRNP, BSG, NEU1, SLC6A3, HTR2A, IGF1R, RUNX1, CFH,
CA3, LAMP2, MT-CO1, AGTR1, KIR2DL4, BCYRN1, ERCC6, GNAS, CTSK, NFE2L2, FABP5, RGN, ESRRA, MSRB3, HIF1A, MT-ND5, MAOB, DMD, PYY, INPPL1, PTGS2, COMT, P2RX1, GHRL, BDNF,
BCL2, MIR146A, BACE1, APLN, FGF20, CHUK, NRG1, LIN28B, UCP3, NANOG, OXT, IKBKG, MLH1, PON1, NOX4, HTRA1, CTNNB1, EEF1A1, SHC1, CYP2E1, S100B, HMOX1, APOE, TBC1D4, NR3C1,
NOX1, BAX, CANX, CCN1, MT-ND1, H2AX, IL6, CXCL2, LPL, CTLA4, BANF1, CYB5R3, PTEN, MIR21, HSPD1, MSRA, NPC1, HTR6, KCND2, RACK1, MYCN, HTT, TAS2R16, DIAPH2, PABPN1,
TYR, RELA, EDN1, GSTT1, CREM, DNMT1, PSEN1, GPX1, NDN, MBP, CD28, MSRB2, POU2F1, KAT6B, OLR1, BICD1, TERF2, ICAM1, ADIPOQ, GH1, MAOA, PAPPA, VDR, LMNA, CERS1,
IGFBP5, GAPDH, LRRK2, CNTNAP4, CDKN2A, ABCB1, NPPA, TTR, SQSTM1, INS, TGFBI, RELN, PCNA, CCL2, ADAM15, TH, BCHE, SIRT5, IGF2, PSMB9, PYCR1, NES, BRCA1, CDKN1A, POLD1,
DISC1, FTO, ANXA5, BIN1, CAT, PTPN6, CYP19A1, NEU3, RPS3, MPL, ENOX2, PER2, TGFBR2, APBB1, SLC1A3, RECQL4, GSTM1, ITGAL, CD200R1, GAP43, TREM1, CHAT, MMP20, ARSA, ENG,
RGS4, SOD2, FOXP3, PINK1, STXBP5L, HSPA1A, PATZ1, HMGA2, GADD45A, KCNH1, PTN, KRT5, NFKB1, FOXO1, TPH1, RHD, PRKN, LOXL1, CREB1
